Disease: Parkinson's disease 14
Species: Xenopus laevis
Database: Alliance of Genome Resources disease annotations
Description: A late-onset Parkinson disease that has material basis in homozygous mutation in the PLA2G6 gene on chromosome 22q13.
Identifier: DOID:0060900
Synonyms: autosomal recessive Parkinson's disease 14; autosomal recessive Parkinson disease 14; PARK14
Parent terms: is a autosomal recessive disease; is a late onset Parkinson's disease; is a dystonia
Evidence codes: IEA electronic annotation

Associated genes (2):
- pla2g6.L (phospholipase A2 group VI L homeolog): implicated via orthology, IEA based on PLA2G6 (Hsa)
- pla2g6.S (phospholipase A2 group VI S homeolog): implicated via orthology, IEA based on PLA2G6 (Hsa)
